SLC7A2
Homo sapiens, Harmonizome dataset Pathway Commons Protein-Protein Interactions

solute carrier family 7 (cationic amino acid transporter, y+ system), member 2. The protein encoded by this gene is a cationic amino acid transporter and a member of the APC (amino acid-polyamine-organocation) family of transporters. The encoded membrane protein is responsible for the cellular uptake of arginine, lysine and ornithine. Three transcript variants encoding different isoforms have been found for this gene. [provided by RefSeq, Oct 2011] (NCBI Entrez Gene Database, 6542)

Link: http://www.ncbi.nlm.nih.gov/gene/6542
Set type: interacting protein
Association: protein-protein associations from low-throughput or high-throughput protein-protein interaction data
Measurement: association by data aggregation

Genes (2):
HNF4A, UBC
